Organism: Homo sapiens
Source: miEAA, miRPathDB GO Biological process mature

microRNAs (1):
- hsa-miR-3191-5p

microRNA set: response to herbicide
